pyridoxine biosynthetic process
Danio rerio, Gene Ontology annotations

The chemical reactions and pathways resulting in the formation of pyridoxine, 2-methyl-3-hydroxy-4,5-bis(hydroxymethyl)pyridine, one of the vitamin B6 compounds.

Identifier: GO:0008615
Synonyms: pyridoxine anabolism; pyridoxine biosynthesis; pyridoxine formation; pyridoxine synthesis
Parent terms: is a pyridoxine metabolic process; is a vitamin B6 biosynthetic process
Aspect: biological process
Evidence codes: IEA electronic annotation

Genes annotated directly (1):
- pnpo (pyridoxamine 5'-phosphate oxidase): involved in, IEA
